ribosome disassembly
Escherichia coli K-12, Gene Ontology annotations

The disaggregation of a ribosome into its constituent components; includes the dissociation of ribosomal subunits.

Identifier: GO:0032790
Parent terms: is a organelle disassembly
Child terms with annotated genes: rescue of stalled cytosolic ribosome (8)
Aspect: biological process
Evidence codes: IBA biological aspect of ancestor; IDA direct assay; IEA electronic annotation; IMP mutant phenotype

Genes annotated directly (4):
- frr (ribosome-recycling factor): involved in, IBA
- fusA (elongation factor G): involved in, IBA
- hflX (ribosome rescue factor HflX): acts upstream of or within, IDA PMID:26458047; IMP PMID:26458047
- infC (translation initiation factor IF-3): acts upstream of or within, IMP PMID:18565340 | involved in, IEA

Further genes annotated to more specific terms (7):
arfA, arfB, EF-P, EfpL, pth, smpB, smrB
